# epidermis morphogenesis

Organism: Canis lupus familiaris
Source: Gene Ontology annotations
Aspect: biological process
Evidence codes: IEA electronic annotation

The process in which the anatomical structures of the epidermis are generated and organized. The epidermis is the outer epithelial layer of an animal, it may be a single layer that produces an extracellular material (e.g. the cuticle of arthropods) or a complex stratified squamous epithelium, as in the case of many vertebrate species.

Genes annotated directly (2):
- KLK14 (kallikrein related peptidase 14): involved in, IEA
- WNT10A (Wnt family member 10A): involved in, IEA

Further genes annotated to more specific terms (8):
PLA2G10 TGFB2 BCL2 RHBDF2 DLX3 KRT25 KRT27 KRT28

Identifier: GO:0048730
Parent terms: is a morphogenesis of an epithelium; part of epidermis development
Child terms with annotated genes: hair follicle morphogenesis (9)
